# GO0060136 embryonic process involved in female pregnancy

Organism: Homo sapiens
Source: miEAA, miRWalk GO mature

microRNAs (34):
- hsa-miR-99b-5p
- hsa-miR-1-3p
- hsa-miR-27a-3p
- hsa-let-7a-5p
- hsa-miR-122-5p
- hsa-miR-21-5p
- hsa-miR-218-5p
- hsa-miR-34a-5p
- hsa-miR-124-3p
- hsa-miR-186-5p
- hsa-miR-199a-3p
- hsa-miR-125a-5p
- hsa-miR-223-3p
- hsa-miR-335-5p
- hsa-miR-22-3p
- hsa-miR-1226-3p
- hsa-miR-16-5p
- hsa-miR-375-3p
- hsa-miR-29b-3p
- hsa-let-7b-5p
- hsa-miR-149-5p
- hsa-miR-103a-3p
- hsa-miR-590-3p
- hsa-let-7f-5p
- hsa-miR-199a-5p
- hsa-miR-1260b
- hsa-miR-133a-3p
- hsa-miR-625-5p
- hsa-miR-26b-5p
- hsa-miR-155-5p
- hsa-miR-30a-5p
- hsa-miR-663a
- hsa-miR-378a-3p
- hsa-miR-484
